Gene set: regulation of cyclin-dependent protein serine/threonine kinase activity (GO:0000079)
Species: Caenorhabditis elegans
Database: WormEnrichr library Coexpression Predicted GO Biological Process 2018
Set type: genes predicted for the term from their co-expression with genes already linked to it

Genes (34):
act-2, air-1, ari-1.4, bath-41, cdk-1, chk-1, crn-1, cyk-4, dscc-1, dvc-1, fem-3, fsn-1, gfl-1, gld-3, let-49, lin-54, mcm-10, mei-1, mrg-1, npp-18, pie-1, pig-1, plk-1, pos-1, rad-51,
ran-1, rfc-3, scc-1, ssup-72, tbp-1, tdpt-1, ubc-9, wee-1.3, zen-4
